Abnormal digit morphology
Homo sapiens, Human Phenotype Ontology gene annotations

A morphological abnormality of a digit, i.e., of a finger or toe.

Identifier: HP:0011297
Synonyms: Abnormality of digit; Abnormality of fingers or toes; Digital anomalies
Parent terms: is a Abnormal limb bone morphology
Child terms with annotated genes: Syndactyly (443); Abnormal finger morphology (1310); Clubbing (163); Abnormal toe morphology (795); Macrodactyly (4); Broad phalanx (158); Polydactyly (277); Short digit (627); Oligodactyly (33); Clinodactyly (620)
Further genes annotated only to more specific terms: 1623

Genes with this phenotype in their diseases (15):
- HESX1 (HESX homeobox 1): Combined pituitary hormone deficiencies, genetic forms (ORPHA:95494, very rare)
- FGF10 (fibroblast growth factor 10): Lacrimoauriculodentodigital syndrome (ORPHA:2363, frequent)
- PROP1 (PROP paired-like homeobox 1): Combined pituitary hormone deficiencies, genetic forms (ORPHA:95494, very rare)
- OTX2 (orthodenticle homeobox 2): Combined pituitary hormone deficiencies, genetic forms (ORPHA:95494, very rare)
- LHX4 (LIM homeobox 4): Combined pituitary hormone deficiencies, genetic forms (ORPHA:95494, very rare)
- FOXA2 (forkhead box A2): Combined pituitary hormone deficiencies, genetic forms (ORPHA:95494, very rare)
- FGFR2 (fibroblast growth factor receptor 2): Lacrimoauriculodentodigital syndrome (ORPHA:2363, frequent)
- FIG4 (FIG4 phosphoinositide 5-phosphatase): Bilateral parasagittal parieto-occipital polymicrogyria (ORPHA:208441, occasional)
- GLMN (glomulin): Glomuvenous malformation (ORPHA:83454, frequent)
- FGFR3 (fibroblast growth factor receptor 3): Lacrimoauriculodentodigital syndrome (ORPHA:2363, frequent)
- CHSY1 (chondroitin sulfate synthase 1): Temtamy preaxial brachydactyly syndrome (ORPHA:363417, very frequent)
- GLI2 (GLI family zinc finger 2): Combined pituitary hormone deficiencies, genetic forms (ORPHA:95494, very rare)
- POU1F1 (POU class 1 homeobox 1): Combined pituitary hormone deficiencies, genetic forms (ORPHA:95494, very rare)
- NSDHL (NAD(P) dependent 3-beta-hydroxysteroid dehydrogenase NSDHL): CK syndrome (OMIM:300831)
- LMX1B (LIM homeobox transcription factor 1 beta): Nail-patella syndrome (ORPHA:2614, very frequent)
